Gene list: flagellum
Species: Homo sapiens
Database: Harmonizome dataset GeneRIF Biological Term Annotations
Set type: biological term
Association: gene-biological term associations from literature-supported statements describing functions of genes
Measurement: association by literature curation

Genes (7):
ARHGDIA, GAPDHS, KCNMA1, FAS, DNAH1, SLC25A31, ATP1A4
